Organism: Homo sapiens
Source: ENCORI (starBase), predicted sites supported by Argonaute CLIP-seq

Targets (950):
ABAT ABCA2 ABL2 ABT1 AC004922.1 AC010422.3 AC011448.1 AC012184.2 AC021087.5 AC026464.6 AC079447.1 AC092587.1 AC132217.2 ACHE ACLY ACSF3 ACTN4 ACTR2 ACTR3 ACTR8 ADAM10 ADAMTS6 ADAMTS9 ADAR ADCY9
AFAP1 AGO1 AGO2 AGPAT5 AGRN AHDC1 AHNAK AJUBA AKT2 AKTIP AL035078.4 AL096711.2 AL135905.2 AL358472.7 AL365205.1 AL445685.3 AL591806.2 ALDH3A2 ALDH5A1 ALG10 ALG10B ALKBH5 AMMECR1 AMOT AMOTL1
ANKLE2 ANKRD11 ANKRD12 ANKRD52 ANKS6 AP001267.5 AP1G1 AP2B1 AP5B1 APC APPBP2 APPL1 AQP4 ARCN1 ARF1 ARF4 ARF6 ARHGDIA ARHGEF12 ARHGEF17 ARHGEF3 ARID5B ARL1 ARL5B ARNT2
ARPC1A ARRDC1 ASXL1 ATG2B ATL3 ATP11A ATP1A2 ATP2A2 ATP2B4 ATP9A ATRNL1 ATXN1 AUTS2 BAK1 BAMBI BAX BAZ2B BBLN BCL2L11 BCL6 BDKRB2 BET1L BIN1 BLOC1S6 BMP2K
BRD4 BRWD1 BSCL2 C1orf122 C1orf198 C1orf216 C1QTNF6 C2orf72 C6orf89 C8orf33 C9orf40 CABP1 CALU CAMKK2 CAND1 CANX CAPN1 CAPZB CARM1 CASC3 CAV1 CAV2 CBX3 CBX5 CBX7
CC2D1A CCBE1 CCDC80 CCDC86 CCN2 CCND1 CCND2 CCNYL1 CCSAP CD109 CD164 CD47 CDC42BPA CDC42BPB CDC42SE2 CDC50A CDCA7 CDH11 CDK6 CDV3 CEP250 CEP350 CERCAM CERK CFL1
CHD2 CHKA CHRNA2 CHST14 CHST3 CHSY1 CIAPIN1 CINP CIZ1 CLIP1 CLK3 CLPB CLSPN CLSTN1 CNKSR2 CNPY3 COG3 COG8 COLEC12 COLGALT1 COQ7 COQ9 CPEB4 CPSF7 CPTP
CREB1 CREB3L3 CRKL CRTC3 CSK CSNK1D CSNK1G1 CSNK1G2 CSNK2A1 CSRNP1 CTDSP2 CTDSPL CTNNA1 CTSB CUX1 CYB561D1 CYTH3 DAG1 DBNL DCAF7 DCAF8 DCBLD1 DCP2 DCTN4 DDAH1
DDI2 DDOST DDX17 DDX19A DDX3X DDX3Y DERL1 DFFA DGKD DHCR7 DHX40 DIAPH1 DIDO1 DIS3L DLG2 DLST DNAJB1 DNAJC6 DOLPP1 DPY19L1 DST DUSP16 DUSP3 DYNC1H1 DYNLT3
E2F2 E2F3 E2F6 EBP EDC3 EEF2 EEIG1 EGLN2 EGLN3 EIF3F EIF4EBP2 ELK4 ELL ELMO2 ELOVL2 EPAS1 EPB41L1 EPB41L2 EPB41L5 EPHA2 EPHA3 EPHB3 EPHB4 ERLEC1 ESRRA
ESYT2 ETS1 EXOC2 EZH1 EZR F11R FAM168B FAM193B FAM53B FAM53C FAM81A FBLIM1 FBXO45 FBXO46 FBXW11 FBXW4 FCHSD2 FEM1A FEM1B FGB FGF5 FGFRL1 FIBCD1 FJX1 FLG
FLT4 FN1 FOXF2 FOXK1 FOXL2 FOXP1 FOXRED2 FUBP1 FURIN FUS FUT8 FUT9 FXR1 FYTTD1 FZD4 GALNT2 GANAB GAPVD1 GASK1B GATAD1 GATAD2A GCHFR GET4 GFAP GFPT2
GGCT GID8 GIMAP6 GLCE GLI3 GLUD1 GNA12 GNG4 GNG5 GNL3 GNL3L GNPTAB GOLGA1 GOLGA3 GPATCH2 GPC4 GPRC5A GPX4 GRAMD1A GRB10 GREB1 GRHL2 GRK6 GRPEL1 GRPEL2
GSK3B GTF2A1 GTF3C4 GTPBP1 GXYLT1 H2AC4 HAS3 HBP1 HCFC1 HELZ HIBADH HIF1A HIF1AN HK1 HMBOX1 HNF4A HNRNPA1 HNRNPH2 HNRNPUL2-BSCL2 HOXB9 HOXC4 HOXD1 HRK HSP90AA1 HSPA4
HSPB7 HSPG2 HTD2 IBTK ICMT ID1 ID2 IER5 IGF1R IGF2 IGF2BP1 IGFBP3 IGFBP5 IGSF3 ILRUN INCENP ING3 IP6K1 IPO9 IQGAP3 IRAK1 IRF2BP2 IRF8 ITCH ITGA3
ITGA6 ITPKB JOSD1 JRK KAT7 KCMF1 KCNC4 KCTD12 KCTD15 KCTD3 KCTD5 KDELR2 KIAA0319L KIAA0408 KIAA1191 KIAA1549 KIF1A KIF1B KIF26A KIF5C KLF7 KLHDC8B KLRG2 KMT2A KMT2C
KMT2D KNOP1 KPNA3 KPNA4 KPNA6 KPNB1 KRAS KRIT1 KSR2 LAMP2 LANCL1 LAPTM4B LARP4 LARP4B LARS2 LASP1 LBR LCLAT1 LCOR LDAH LDOC1 LEPROTL1 LGALS3BP LGR4 LIMCH1
LIN28B LITAF LNPEP LONRF2 LPGAT1 LPIN1 LRATD2 LRP6 LRRC58 LSM12 LTAP1 LTBP3 LTBR LUC7L3 LZTR1 MAFG MAFK MAN2B1 MAP2 MAP2K3 MAP2K7 MAP3K14 MAP4K4 MAP6 MAP7D1
MAPK1 MAPK10 MAPK14 MAPK6 MAPK8IP3 MAPRE1 MARS1 MATCAP2 MATR3 MAVS MAX MBNL1 MBNL2 MBP MCAM MCAT MCC MCL1 MCM4 ME2 MECP2 MEF2A MEMO1 MESP1 METTL23
MFHAS1 MGRN1 MIB1 MID1IP1 MIDEAS MIDN MKLN1 MLF2 MLXIP MOB2 MOB3A MOB3B MREG MRFAP1 MRPL19 MRPL30 MRPL37 MRPL49 MRPL58 MRPS5 MRTFB MSH2 MSI2 MTA1 MTCH1
MTG2 MTHFD1L MTPN MTR MXD4 MYEF2 MYH9 MYLIP MYO1E MYORG MYSM1 NAA60 NACC1 NAPB NBPF9 NCAPD2 NCDN NCEH1 NCOA2 NCOA7 NCR3LG1 NDST1 NECAP2 NECTIN1 NEDD4
NEIL2 NEO1 NFAT5 NFIB NFIC NFIX NHLRC2 NIN NLGN2 NLGN3 NME1 NMT1 NOL4L NPLOC4 NPNT NPPB NPTX1 NR2F6 NR6A1 NRP1 NSUN2 NT5DC2 NTM NUDT8 NUMB
NUP188 NXT1 OGA ONECUT2 ONECUT3 OPCML ORAI2 ORMDL1 OSBPL11 OTUD4 P4HTM PACS1 PAFAH2 PARP14 PCBP4 PCDH11Y PCGF3 PCMTD2 PDCD6 PDE4DIP PDF PDGFA PDIA4 PDPK1 PDPR
PDXP PDZRN3 PEA15 PEG10 PEX19 PFN2 PGAM1 PGAP1 PGK1 PHC1 PHF12 PHF13 PHLDB2 PHLPP1 PHLPP2 PI15 PIK3C2A PIK3R3 PISD PKDCC PKIA PKN2 PKP4 PLAGL2 PLBD2
PLD1 PLEC PLEKHB2 PLEKHJ1 PLS3 PLXND1 PMP22 PNMA1 PODXL POLDIP3 POU2AF1 POU2F1 PPARA PPDPF PPIA PPM1A PPM1F PPM1K PPP1R13B PPP2R5C PPP4R1 PPP6R3 PPRC1 PREPL PRICKLE2
PRKAB2 PRKAR2A PRP4K PSAP PSIP1 PSMD2 PSME3 PSMF1 PSRC1 PTAR1 PTBP1 PTBP2 PTGFRN PTP4A1 PTPMT1 PTPN13 PTTG1IP PVR QKI QRICH1 RAB11FIP5 RAB22A RAB23 RAB39A RAB3D
RAB40C RAB4B-EGLN2 RAB5C RAB6B RABEP1 RAC1 RANBP3 RANGAP1 RAPGEF1 RASA1 RASGEF1B RASSF2 RASSF3 RB1CC1 RBFOX2 RBM15B RBM25 RBM33 RBM38 RBM39 RBM8A RCN1 RCOR1 RDX REPS2
RERE REXO2 REXO4 RFFL RFLNB RGS4 RHOBTB1 RHOF RIF1 RLIM RMND5A RNF125 RNF26 RNF44 ROCK1 ROR1 RPA1 RPL14 RPL36A-HNRNPH2 RPN1 RPP14 RPRD1A RPRM RPS6KB2 RPTOR
RRP1B RSAD1 RTEL1 RUSC1 SBDS SBNO1 SCAF11 SCARB1 SCD SCNN1A SDC1 SDC2 SEC16A SEC23A SEC24A SEC24C SEC24D SEC61A1 SEC62 SEH1L SEL1L SELENOF SELENOI SELENOK SELENON
SEMA4A SEMA6A SEPTIN4 SEPTIN8 SEPTIN9 SERBP1 SERF2 SERPINB8 SERPINH1 SERTAD2 SETD2 SETD5 SETX SF3A1 SFXN5 SGPL1 SGTA SH2B3 SH3BP4 SH3BP5L SH3PXD2A SH3PXD2B SH3RF1 SHANK2 SHMT2
SKAP2 SLC11A2 SLC19A1 SLC1A4 SLC22A23 SLC25A29 SLC25A44 SLC35E1 SLC35F2 SLC35F6 SLC36A4 SLC38A1 SLC39A1 SLC43A3 SLC4A7 SLC5A3 SLC7A1 SLC7A2 SLC7A5 SLC7A6 SLC9A8 SLF2 SLFN5 SLIT1 SMAD3
SMAD4 SMARCD1 SMARCD2 SMC4 SMPD1 SMPD4 SMUG1 SMYD4 SNAP29 SNAPC1 SNX10 SORBS2 SOX12 SP1 SPAG5 SPEN SPINT1 SPIRE2 SPR SPRYD7 SRC SREBF2 SRSF10 STIM1 STX16
STX5 SUB1 SUCLG2 SUCO SULF2 SUMF2 SUN1 SURF4 SWAP70 SYNM SZRD1 TAB3 TAF6 TANC2 TBC1D13 TBC1D5 TBL1XR1 TCEANC2 TCF4 TCF7L2 TEAD1 TENT2 TENT4A TET2 TET3
TFRC TGOLN2 THRB THUMPD1 TIMM10B TIMM13 TIMP2 TLN1 TMED9 TMEM127 TMEM138 TMEM177 TMEM200B TMEM209 TMEM41A TMEM43 TMEM63A TMTC2 TNFRSF12A TNRC6B TOB2 TOMM34 TOMM6 TONSL TOP3B
TPM2 TPP1 TPRG1L TRABD2A TRAF3 TRAF7 TRAM1 TRAPPC13 TRIB1 TRIM38 TRIM41 TRIM44 TRIM47 TSC22D4 TSPAN9 TSR1 TSTD2 TTLL4 TULP3 TULP4 TWF1 TWNK TXNDC12 TXNRD1 UBE2G2
UBE2H UBE2Q2 UBE2V2 UBE3D UBFD1 UBN1 UBN2 UBR5 UBXN4 UCHL1 UCK1 UFM1 UHRF1 ULK1 UNKL URM1 USP24 USP25 USP9X VANGL2 VASH2 VCL VEZF1 VGLL4 VMA21
WASL WDFY3 WFS1 WIPF2 WNT5A WWC2 XIAP XPC XPO6 YAP1 YOD1 YTHDF1 Z83844.2 ZBED10P ZBTB38 ZBTB40 ZBTB47 ZC3H10 ZC3HAV1 ZDHHC12 ZER1 ZFHX4 ZFP36L2 ZFP91 ZFPM1
ZMYM3 ZMYND8 ZNF106 ZNF12 ZNF260 ZNF322 ZNF33B ZNF362 ZNF417 ZNF480 ZNF512B ZNF516 ZNF609 ZNF638 ZNF704 ZNF746 ZNF805 ZNF93 ZNFX1 ZNHIT6 ZNRF3 ZSCAN25 ZSWIM6 ZWINT ZZEF1

microRNA: hsa-miR-346
